Organism: Rattus norvegicus
Source: Gene Ontology annotations
Aspect: biological process
Evidence codes: IDA direct assay; IEA electronic annotation; IEP expression pattern; ISO sequence orthology; ISS sequence or structural similarity

Genes annotated directly (9):
- Kcnk4 (potassium two pore domain channel subfamily K member 4): involved in, ISS; IEA; ISO
- Enpp1 (ectonucleotide pyrophosphatase/phosphodiesterase 1): involved in, IEP PMID:26033523
- Asic2 (acid sensing ion channel subunit 2): involved in, IDA PMID:12736332
- Slc9a1 (solute carrier family 9 member A1): involved in, ISS; IEA; ISO
- Trpv1 (transient receptor potential cation channel, subfamily V, member 1): involved in, IDA PMID:11226139; ISO
- Rab11b (RAB11B, member RAS oncogene family): involved in, ISS; ISO
- Chp1 (calcineurin-like EF-hand protein 1): involved in, ISS
- Kcnk1 (potassium two pore domain channel subfamily K member 1): involved in, IDA PMID:22948150
- Kcne1 (potassium voltage-gated channel subfamily E regulatory subunit 1): involved in, IDA PMID:8458414

Genes annotated directly: involved in, IEA; ISO (6):
- Pkd2l1 (polycystin 2 like 1, transient receptor potential cation channel)
- Gpr4 (G protein-coupled receptor 4)
- Gpr65 (G-protein coupled receptor 65)
- Gnaq (G protein subunit alpha q)
- Kcnk3 (potassium two pore domain channel subfamily K member 3)
- Kcnk9 (potassium two pore domain channel subfamily K member 9)

Genes annotated directly: involved in, ISO (7):
- Gnas (GNAS complex locus)
- Rab11fip5 (RAB11 family interacting protein 5)
- Pkd1l3 (polycystin 1 like 3, transient receptor potential channel interacting)
- Gpr68 (G protein-coupled receptor 68)
- Scnn1b (sodium channel epithelial 1 subunit beta)
- Scnn1a (sodium channel epithelial 1 subunit alpha)
- Scnn1g (sodium channel epithelial 1 subunit gamma)

Shown not to apply (1):
- Pkd1l3 : involved in, ISO

GO term: cellular response to acidic pH
Any process that results in a change in state or activity of a cell (in terms of movement, secretion, enzyme production, gene expression, etc.) as a result of a pH stimulus with pH < 7. pH is a measure of the acidity or basicity of an aqueous solution.
Identifier: GO:0071468
Parent terms: is a response to acidic pH; is a cellular response to pH
